aortic valve insufficiency
Homo sapiens, Rat Genome Database disease ontology annotations

An aortic valve disease that is characterized by leaking of the aortic valve of the heart causes blood to flow in the reverse direction during ventricular diastole, from the aorta into the left ventricle.

Identifier: DOID:57
Synonyms: aortic incompetence; aortic insufficiency; Aortic Regurgitation; Aortic Valve Incompetence; aortic valve regurgitation; Corrigan's disease
Parent terms: is a aortic valve disease
Evidence codes: EXP inferred from experiment; IAGP association of genotype and phenotype; ISO sequence orthology

Genes annotated directly (22):
- ASXL3 (ASXL transcriptional regulator 3): IAGP from ClinVar PMID:25741868
- CCN2 (cellular communication network factor 2): EXP from CTD PMID:21216836; ISO PMID:19112094
- COL1A1 (collagen type I alpha 1 chain): EXP from CTD PMID:21216836
- COL3A1 (collagen type III alpha 1 chain): EXP from CTD PMID:21216836
- CTNNB1 (catenin beta 1): IAGP from ClinVar PMID:23033978
- FBN1 (fibrillin 1): IAGP from ClinVar PMID:11826022; IAGP from ClinVar PMID:16571647; IAGP from ClinVar PMID:25741868
- FN1 (fibronectin 1): EXP from CTD PMID:21216836
- FSTL1 (follistatin like 1): EXP from CTD PMID:21216836
- GRIA3 (glutamate ionotropic receptor AMPA type subunit 3): IAGP from ClinVar PMID:25741868
- LOX (lysyl oxidase): EXP from CTD PMID:21216836
- LZTR1 (leucine zipper like post translational regulator 1): IAGP from ClinVar PMID:25741868
- MBL2 (mannose binding lectin 2): susceptibility, IAGP PMID:18400978
- MYH7 (myosin heavy chain 7): IAGP from ClinVar PMID:25741868
- NPPA (natriuretic peptide A): EXP from CTD PMID:21216836
- NPPB (natriuretic peptide B): EXP from CTD PMID:21216836
- SLC17A5 (solute carrier family 17 member 5): IAGP from ClinVar
- SPTBN1 (spectrin beta, non-erythrocytic 1): IAGP from ClinVar PMID:25741868
- TGFB1 (transforming growth factor beta 1): EXP from CTD PMID:21216836
- TGFB2 (transforming growth factor beta 2): EXP from CTD PMID:21216836
- TGFB3 (transforming growth factor beta 3): IAGP from ClinVar PMID:25741868
- TGFBR1 (transforming growth factor beta receptor 1): IAGP from ClinVar PMID:16596670
- TIMP1 (TIMP metallopeptidase inhibitor 1): EXP from CTD PMID:21216836
